Organism: Rattus norvegicus
Source: miEAA, GO Annotations indirect mature

microRNAs (6):
rno-miR-93-5p, rno-miR-9a-5p, rno-miR-140-5p, rno-miR-200a-3p, rno-miR-34a-5p, rno-miR-138-5p

microRNA set: response to resveratrol (GO:1904638)
